Gene set: hippocampal
Species: Homo sapiens
Database: Harmonizome dataset Phosphosite Textmining Biological Term Annotations
Set type: biological term
Association: protein-biological term associations by occurrence of biological term in abstracts of publications describing phosphosite on protein
Measurement: association by text-mining

Genes (208):
SNAP25, CACNA1B, GRIP1, DLG4, GABBR1, HTT, PLCL1, NTRK1, GDI1, SIRT2, CHRNA7, GABRA4, ITPKA, GRIA4, PRKAA1, PPP2CA, SNCA, AKT1, SORBS3, STK11, RRN3, RIMS1, PRKCQ, GRIA2, LIMK2,
GLRB, BASP1, GRIN1, EEF2, APP, GPHN, FLNA, STMN2, PIP5K1C, ADRB2, STMN1, CAMK1, SRF, RYR2, CDK16, PRKAR2A, NEFL, CREB1, GAP43, KCND2, SLC12A5, ATM, GABRA1, PTEN, VASP,
TAOK2, PSMC5, PDGFRB, CACNA1C, PA2G4, NEUROD1, KCNA4, MARK2, DRD4, SYN3, ADD1, SF3B1, ARHGEF7, CACNG2, REM2, ADCY8, BRSK1, KCNJ6, EIF4EBP1, PICK1, ETV1, EIF4G3, MAPK10, DPYSL2, GRIK1,
SIPA1L1, FOXO1, GRIA1, PPP1CA, ADD2, SLC24A2, DYRK1A, CNR1, AMPH, KCNAB2, PACSIN1, GRIA3, PIN1, CAMK2A, EGFR, KLC2, EIF2S1, FOSB, SGK1, TP53, NFKBIA, RAC1, WASL, PRKACA, GRIK5,
NR3C1, PARD3, CAMK4, ELK1, BTK, PRKCI, GRM5, PPP1R14A, ACLY, MSN, CTNND2, RPS6, RPS6KA1, KALRN, MAPK8, NCAM1, CAMKK1, EPHA3, NRGN, ARHGAP35, CACNA1D, STK4, PPP1R2, TFPT, GRIN2A,
KSR1, OPRM1, GABRB3, BAD, DPYSL3, GSK3A, CKAP4, MTOR, DCX, LIMK1, HDAC6, ABI1, MARCKS, RYR1, HES1, PTK2, CTNNB1, PRKCA, TOM1L1, DYNLT1, GSK3B, SNAPIN, VAMP2, JUN, RRAD,
HSPB1, GEM, ASIC1, NTRK2, MAPT, PRKCZ, SMURF1, RPS6KB1, GRIK2, PPP1R9A, MAPK1, SYN1, NFE2L2, KCNA2, MAPK3, MAPK14, RAF1, GABBR2, IGF1R, STAT3, SRC, NOS1, PTK2B, GRIN2B, PLK2,
VCP, REM1, SYN2, SYT12, CFL1, EEF2K, MAP2K1, SCN8A, TIAM1, CPEB1, DLG1, FMR1, EPS8, CREBBP, FLRT1, STMN3, SDC2, STXBP1, MAP3K11, NCKIPSD, KCNB1, MYL9, RPS6KA5, DNM1, YWHAZ,
CAMK2B, DLGAP1, GRM7, H3-3B, DBN1, SCN2A, KCNK2, PPP1R1B
